Pdp1 (PAR-domain protein 1)
Drosophila melanogaster, GTRD 18.06

Method: at least one ChIP-seq meta-cluster of the factor in the promoter, -1000 to +100 bp from the transcription start site

Bound genes (1045):
RpS20, CG7536, spri, Tim17b1, cnn, RluA-1, anox, Hs2st, CG1142, FBgn0035416, Mettl2, CG43346, CG8004, CG10077, CG31875, ninaG, CG7369, Spn88Eb, Uch-L5, fok, CG6785, asRNA:CR43481, Kah, ifc, bves,
phr6-4, asRNA:CR45804, dlg1, Ide, IFT52, Nepl19, Mau2, dnc, pre-mod(mdg4)-E, CG3165, Fur1, Hem, BCAS2, CG12643, Alg3, CG3281, IKKbeta, Karybeta3, CG11378, RpS4, tRNA:His-GTG-1-3, CG6927, Svil, Pex16, Rdh1,
Hexo2, ND-ASHI, Try29F, lncRNA:CR43963, pre-mod(mdg4)-X, CG14636, elav, Karl, snoRNA:Psi28S-3327a, Fbw5, muskelin, Pex14, MED15, betaTub56D, CG7601, nord, CG18622, Trmt6, Su(P), Gcn5, Tcs5, eEF1alpha1, Syx4, CG43293, CG3348,
CG8372, aralar1, Charon, snoRNA:Psi28S-1232, Zif, betaTub97EF, CHES-1-like, Dic1, eIF6, snoRNA:Me28S-U2134b, CG32176, mRpL24, psidin, CG7849, tRNA:Tyr-GTA-1-8, HmgZ, cu, Setd3, CG1812, Dg, RpL32, CG10802, Atpalpha, CG5611, Top1,
CG2930, Rme-8, RpS27, RasGAP1, levy, Reps, bic, Sec61alpha, Helz, pbl, lncRNA:CR44895, COX5A, CG10098, Kmn2, Fsn, Pgant3, Pgi, Lpin, CG7841, CG9743, Fer1HCH, CG43345, sea, CG1275, asRNA:CR45108,
Pex11ab, RabGGTa, lin, Vha16-5, Larp7, CG2211, CG7220, eEF1gamma, CG31808, Ns2, glo, spidey, CG8320, CG3857, CG8892, CG32856, CG8419, FBgn0035987, snoRNA:Or-CD11b, E(var)3-9, bigmax, snoRNA:Psi28S-2949, gb, corolla, Acsf2,
ArfGAP3, Pdss2, Art3, l(3)04053, snoRNA:Me28S-A774a, Cnx99A, His2Av, CG14757, Trp1, Zfrp8, Setx, CG7943, RanGAP, Alh, Sry-delta, Son, RpL8, asRNA:CR45928, Rtca, CG8578, CG6204, gish, MFS10, r2d2, Sdb,
MRP, Ubr3, CG3009, osp, CG1635, CG31638, Snap29, chn, SkpA, CG12241, CG44286, snoRNA:Or-aca5, CG13921, Bap60, CG33695, asRNA:CR44429, psq, CG12194, mthl5, ph-d, pre-mod(mdg4)-Y, asRNA:CR46194, Phf5a, PKD, CG42671,
Fkbp14, ben, shep, FBgn0259705, mRpS10, CG7806, Hsc70-5, CG4440, CG9498, RhoGAP93B, Hmbs, AMPdeam, rho-7, Fhos, jagn, FBgn0037636, IleRS, sti, CG8841, NK7.1, ND-51, CG9004, TppII, betaggt-I, zf30C,
Vha100-2, CG42360, CG12316, Hat1, Vps33B, PAN3, Aptx, brwl, CG42524, SLIRP2, MED27, l(3)psg2, mtSSB, lncRNA:CR44867, alphaCOP, CG3104, CG7656, CG8306, CG9399, CG18549, CG18128, Dci, yin, Phs, TRAM,
Rnp4F, CCHa1-R, eIF3a, CG11964, FBgn0260441, GCS2beta, prtp, Dnz1, CAH3, tty, Ripalpha, brat, AANATL7, nej, Ptpa, CG1774, for, Mad, NTPase, NaCP60E, CG12093, gro, CG4829, pigs, CG4658,
CG8298, CG31855, Polr2H, Ttc1, PTPMT1, sut1, CG1607, mus301, Tmem18, AP-1sigma, D19B, Boot, CG5953, Fem-1, CG8132, CG3032, CG7639, PolD2, CG8360, PIG-F, pre-mod(mdg4)-V, PIG-M, ph-p, Jwa, gce,
POSH, Hsc70-3, CG34396, FBgn0265180, APP-BP1, CG4860, aay, CG13018, pkaap, CG32075, prage, CG5554, pds5, Drat, asRNA:CR43257, Ino80, P58IPK, Gapdh2, stet, Ent2, Herp, tefu, alc, Best1, Dys,
rumi, CG42512, CG8036, CG8034, SMC6, CG5098, cact, tzn, CG7379, mAcon1, GstE13, SoYb, row, pre-mod(mdg4)-AB, Hakai, sff, CG34126, CG42699, aph-1, CG10602, lncRNA:CR45277, CG42268, Shc, TfIIA-S, Msp300,
msn, CG7737, IntS9, fkh, CG10660, CG5757, snoRNA:Me28S-A774b, lncRNA:CR42794, Ugalt, lace, Cht11, CG3163, RpL13A, IntS6, Coq7, CG3609, CG6225, ND-24, CG31886, elm, CG10286, eIF1, CG3437, CG4593, Gs2,
tamo, Traf6, px, RpL23A, lncRNA:CR45650, Atg8a, snoRNA:Or-CD11c, CG10555, CG15019, tRNA:Tyr-GTA-1-7, Dus3, RpL28, NFAT, CG32808, mir-4981, Lipt1, Adck1, snoRNA:229, CG14882, Bet3, unc-5, Ype, CG14965, CG43658, CG10068,
CG14207, CG9147, Ufsp1, snoRNA:Psi18S-1295, Stt3A, CG13933, CG32452, RpS28b, CG45065, Gga, Fer2LCH, CG5013, Hap40, CG2004, Piezo, CG5254, Epg5, CG34231, Idh3g, CG17982, Fibp, CG6966, Dpp10, CG13896, pre-mod(mdg4)-AD,
RpL26, Dp, FBgn0086031, jar, l(1)G0320, mRpL34, Rbsn-5, FBgn0037010, Elp6, Cp190, amon, ReepA, Gprk2, mRpS23, CG14610, Gpat4, swa, Pis, CG14352, GIIIspla2, CG4338, Mur2B, CG9981, sloth1, CG32085,
Hsc70-4, Acbp1, CG32767, DUBAI, CG42724, Hsp26, Hr96, FBgn0266526, CG7744, Chro, CG1354, Rbpn-5, Mtr4, Arl1, CG15747, Mkk4, C1GalTA, spn-A, out, PIG-A, rdog, sgg, Elys, Abca3, tou,
CG13901, Vps36, CG3961, RpL7, CG11975, lncRNA:CR44149, slv, ITP, ZnT63C, Sec61beta, Bgb, Naus, CG6833, twz, CG4586, CG8788, CG10628, 140up, Doa, snoRNA:Me28S-U2134a, mRpL4, alien, magu, yki, CstF64,
CG1943, CG13016, CG11151, Glyp, jigr1, EMC6, mRpL41, didum, lin-52, CG31224, papi, Tina-1, FBgn0050497, chif, Rlip, Pdhb, CG4101, Btk, Pde6, CG17260, Z600, CG7950, bbx, CG14314, CG2614,
gw, Cdc16, CG17896, OtopLa, RpL24, FBgn0264816, NC2alpha, SuUR, Seipin, CG17977, CG32243, eIF2Bbeta, Rtel1, LanB2, asRNA:CR44512, CG13994, Nacalpha, crp, Prx4, lncRNA:CR43130, tRNA:Met-CAT-1-2, sls, sds22, CG8079, mrt,
SLC5A11, GluProRS, RhoGAP71E, Vha36-1, Atg2, RnrS, Act5C, CG42747, Gmd, CR42875, InR, CG8531, garz, CG3638, Fbxl4, Treh, SCCRO3, Gbs-70E, Atg17, pre-mod(mdg4)-W, Rsbp15, RpS3A, lncRNA:CR32660, Chchd2, CG31174,
Sarm, CG5439, CG7627, MYPT-75D, CG10947, CG11723, Pop2, eIF3c, Zn72D, Mcm2, Aef1, CG9641, Vinc, Lmpt, CG1827, lncRNA:CR44761, CG13101, Reg-5, CAP, asRNA:CR45908, CG12299, pdgy, sm, Pal1, CG11357,
lncRNA:CR43287, Argk1, CG4496, CG10600, CG17294, Rab3GAP1, ASPP, Nuak, PNPase, RpL34b, CG14434, CG3902, TTLL12, nebu, Brf, lncRNA:CR45643, Ranbp21, lncRNA:CR44651, FBgn0259700, Hmt4-20, RhoGAP19D, tRNA:Asp-GTC-1-4, LRP1, l(2)gd1, sp3,
fws, Kap-alpha3, CG3552, CG13807, deltaCOP, Pi3K21B, lncRNA:CR45321, Ing5, mtd, Cdk4, CG32137, RPA1, nrv1, CngA, hdm, Sk2, RpS5a, Dus2, HPS1, yps, CG10165, CG4042, mRpL23, Nhe3, pre-mod(mdg4)-C,
lig, NimC4, CG32115, CIA30, CG2656, numb, mir-2491, E(spl)mdelta-HLH, Pdrg1, CG4820, Ac78C, Fib, lncRNA:CR43716, Mnat9, pico, mxc, CG11180, wdb, CG6345, Hex-A, Gmppa, PIG-L, Polr2J, Rpn5, CG4297,
Etfb, CG42382, CG11857, Cnep1r2, RpL4, pes, Pyroxd1, CG30411, lncRNA:CR45668, dsd, Pgk, lncRNA:CR44366, Hsp27, wrd, aru, CG4022, CG5846, ND-MWFE, lncRNA:CR44810, CG7810, Usp12-46, eIF2A, Cyp6u1, CG2246, MAPk-Ak2,
Tsp42Eg, Bem46, CHMP2B, Atat, Dpit47, Keap1, cpo, Sptz, CG10479, FBgn0026370, Nup37, CG33169, CG15771, dup, CG1105, RhoGAP16F, Lon, CG14968, cindr, ball, RpS21, Ykt6, Src64B, CG33465, CG17778,
Phyhd1, CG31789, Srg3, Regnase-1, FBgn0265191, FBgn0259704, TfIIA-L, Hmu, CG17646, CG5335, CG43736, Wdr37, lncRNA:CR42657, Dph4, CG10383, E(z), Ndf, HSPC300, dpr20, CG8490, CG42380, Rpp14a, X11L, barc, eIF4EHP,
oxt, Wnt6, SIDL, tRNA:His-GTG-1-2, CG1602, org-1, CG13097, SsRbeta, Liprin-beta, mrj, Eip75B, Hpf1, pod1, CG3085, brm, Dhod, CG8389, RpL17, Adk2, pck, PAPLA1, Eogt, ACOX1, Hr38, caly,
l(2)k09848, Sema1a, Uhg4, Vps50, CG5815, CG17129, conv, tank, mthl1, Jarid2, bbg, CG6928, aop, rdgC, lncRNA:CR33218, Tsp3A, CG2698, pre-mod(mdg4)-U, Ire1, Nepl20, lncRNA:CR45212, pll, TP53INP, chb, Dh31-R,
CG3587, lncRNA:CR44619, Xe7, tutl, CR15345, CG14100, orb, par-6, Sur-8, asRNA:CR45682, ds, Reph, dpr14, CG4199, lncRNA:CR43144, snoRNA:Me28S-A982a, CG7668, frc, CG1965, CG32100, CG42353, Nup98-96, Ldh, Lamtor3, brun,
Taf4, CG15141, CG42361, Kank, spoon, Gdap2, CG7099, Ssl1, RhoBTB, CG13631, FBgn0259234, CG10747, ed, sick, lncRNA:flam, CG1907, sdk, wmd, sloth2, mlt, CG7632, Ptpmeg2, PIG-G, Mon1, goe,
htk, larp, CG17271, Ciao1, E23, CG7988, CG7694, Polr2F, Sfmbt, lncRNA:CR44222, lncRNA:CR43126, CG7029, CG4467, bin3, lilli, CG32573, SLIRP1, rdx, fliI, lncRNA:CR44503, CG31431, MFS18, l(2)34Fd, loj, Sesn,
Poxm, CG42379, RpS25, cm, CG7183, Atf3, asRNA:CR44996, CG33116, Sys1, Tsp42El, Dp1, FBgn0028336, Cds, Elp5, CG11247, Daxx, Sans, bark, CG12096, Irbp18, Deaf1, lncRNA:CR31840, RpL41, Uba2, CG4497,
CG2608, Polr2B, CG5131, Nubp2, CG18661, Rtnl1, CG43295, Hs3st-A, CG33170, Mrm2, Rbf2, CG8188, CG4766, CG10413, Toll-7, CG14762, dpa, puml, Pih1D1, Amun, bgcn, HemK2, CG34056, snoRNA:Or-CD11a, ced-6,
SNRPG, CG4558, CG1662, Tob, CG9727, CG8187, Nf-YA, Ac13E, Tango10, CG15390, CG2816, alpha-Man-Ib, pins, CG10804, CG4707, app, Oatp30B, bcn92, Sodh2, CG7789, mars, Oda, CenG1A, moody, lncRNA:CR45168,
Tapdelta, Msr-110, RhoGDI, CG17574, senju, nxf4, REPTOR, Mppe, RapGAP1, COX5B, CG15701, CG1792, scaRNA:MeU5-C46, Hrd3, CG8353, aurA, snoRNA:Psi28S-2562, Tbcd, Daao1, CG3698, Smyd3, CG17726, SerRS, Chd1, Obp99b,
Snapin, skd, RpL18A, Pgm1, RpS14b, Dph1, Rgl, CG4887, CG4743, FAM21, CG13390, CG45101, CG3792, fray, CG10467, CG1074, Hsp83, CG13501, lncRNA:CR31044, mbc, CG18428, CG45064, Su(var)2-HP2, CBP, ND-B17,
CG13887, MESR4, mRpS2, Golgin97, CG42837, CG9662, RpS15Aa, CG1785, Mtl, Spec2, CG30010, CG11309, CG32276, CG9471, snoRNA:Me28S-G3255a, Tnpo-SR, Ufc1, lncRNA:CR45291, CG5515, l(3)L1231, CG42381, CG10338, Snx21, Tusp, apt,
ver, CG31038, CG13919, ArgRS, pre-mod(mdg4)-AE, CG33792, asRNA:CR45999, CG17075, CG9948, PIG-U, Ada3, lncRNA:CR44498, Sptr, CG32982, imd, CG10527, tacc, Coq4, tral, Mal-A5
